GO term: spindle microtubule
Species: Danio rerio
Database: Gene Ontology annotations
Description: Any microtubule that is part of a mitotic or meiotic spindle; anchored at one spindle pole.
Identifier: GO:0005876
Parent terms: is a microtubule; part of spindle
Child terms with annotated genes: astral microtubule (1); polar microtubule (1); kinetochore microtubule (1); mitotic spindle microtubule (2)
Aspect: cellular component
Evidence codes: IBA biological aspect of ancestor; IEA electronic annotation; ISS sequence or structural similarity

Genes annotated directly (3):
- arl3b (ARF like GTPase 3b): located in, ISS
- ska2 (spindle and kinetochore associated complex subunit 2): is active in, IBA | located in, IEA
- ska3 (spindle and kinetochore associated complex subunit 3): is active in, IBA | located in, ISS

Genes annotated directly: is active in, IBA (9):
- cep57l1 (centrosomal protein 57, like 1)
- aurkb (aurora kinase B)
- rmdn3 (regulator of microtubule dynamics 3)
- clasp2 (cytoplasmic linker associated protein 2)
- kif11 (kinesin family member 11)
- numa1 (nuclear mitotic apparatus protein 1)
- csnk1da (casein kinase 1, delta a)
- csnk1db (casein kinase 1, delta b)
- ska1 (spindle and kinetochore associated complex subunit 1)

Further genes annotated to more specific terms (5):
haus2, klhl21, map9, kntc1, haus6
